Organism: Saccharomyces cerevisiae S288C
Source: Alliance of Genome Resources disease annotations
Evidence codes: IEA electronic annotation

Associated genes (1):
- STE4 (G protein subunit beta): implicated via orthology, IEA based on GNB3 (Hsa)

Further genes annotated to more specific terms (1):
KAR2

Disease: neurocirculatory asthenia
A somatoform disorder that involves heart disease symptoms without any identifiable physiological abnormalities.
Identifier: DOID:11569
Synonyms: cardiac neuroses; cardiac neurosis; cardiovascular malfunction arising from mental factors; cardiovascular neurosis; Da Costa's syndrome; Effort Syndrome
Parent terms: is a anxiety disorder; is a somatoform disorder
Child terms with annotated genes: Orthostatic Intolerance (1)
